SK-MEL-28 cell
Homo sapiens, Enrichr library Tissue Protein Expression from ProteomicsDB

Set type: proteins with high abundance in a cell line or tissue by mass spectrometry
Resource: https://www.proteomicsdb.org/

Genes (301):
ZNF675, TYR, ID2, SLC16A6, THNSL2, CNR2, ST3GAL6, SLC37A2, POMGNT1, MGAT4B, GRAMD4, DNHD1, RTP3, CER1, FAHD2B, PEX26, PCDHGA7, GBA1, NOMO2, PPP1R37, AATF, ZNF37A, UXS1, OSGEPL1, NEURL3,
TMEM50B, CACNA2D4, CCNC, ORMDL1, HPS1, ABHD1, LINC00482, PIGP, NR2F2, PMEL, KDM1B, TTF1, CDH24, SIPA1L3, KSR2, P2RY4, IGSF9, HSPBAP1, ADAM23, B3GALT6, GTF2H3, CNTNAP5, ZNF778, ZNF608, BCL2A1,
USP33, FNDC1, EFCAB5, VGF, CDK2AP1, ZNF644, SLC37A3, SETBP1, DLX3, ITGB8, MGAT5B, SDHAF3, TMEM50A, SLC9C2, ADGRB3, DUSP13B, OR6T1, MAP3K3, CIB2, TTC41P, SLC19A2, C2CD4B, ZBTB41, GK, NPAS4,
SOX10, ABCC5, CHCHD10, GPRASP1, GLRX2, TCTN3, DCT, ZNF227, PGAP6, FER1L6-AS1, LMBRD1, RNF223, PACC1, HTR1D, NACC1, TRAPPC6A, PRAME, PLK1, CDK5RAP1, TRGV3, C19orf44, OR6C68, FIRRM, FANCM, MFSD12,
PTCHD1, LACTBL1, AKIRIN1, KLF11, TMEM200B, SLC39A10, GLI3, CSAG2, CCNT2, PDP2, MUL1, TAF4, CACHD1, NELL1, SCN2B, GYPC, NSRP1, YIPF2, CAMK4, RCCD1, C1orf162, LZTS1, C5orf34, GLMP, KLHL36,
STK25, SGK3, UST, BTN3A2, MLLT11, RFNG, CSF2RA, RYR1, ADAMTS17, SPAG1, MYH3, BSX, TOMM40L, RFX5, METTL15, PKD1L2, MREG, INO80D, TRPV1, TUSC2, AMZ2, CNIH3, ZNF468, ZNF83, PIK3CD-AS1,
MCTP2, HTRA4, ANKRD27, CYSLTR2, LRRC8D, IL1RAPL2, NKAIN1, ERICH1, SAMD3, CTC1, AFG1L, C22orf15, AEBP2, METAP1D, RGL3, LRRC8C, PLPPR1, ENTPD6, PRDM9, SNX25, SLC23A2, EN2, DNAJC15, PTPRQ, FAT2,
PCDHGA5, GUCA1B, CHD6, NLRP12, PRR19, ANAPC15, TADA2A, HIPK3, DNAJC16, ZBED3, MAGEA10, NXPH4, SPATS1, ST7, RBL1, DCAF4L2, ZNF879, ZNF562, BNC2, TEK, NR1I3, NLGN1, HLA-H, SLC43A3, TMEM131,
TRPV4, SEC22A, BIRC8, LRMDA, PRMT7, HERC5, TTC32, ZNF528, JMJD6, KCNQ3, RHBDD3, FREM1, STK17A, SLC6A17, ANO2, ZNF681, PANK3, CERS1, AKAP10, TRPC7, SLC17A8, ZNF7, ZNF302, NDFIP1, BCORP1,
OBI1, OR7D4, DIXDC1, SPHK2, BAAT, RBFA, KCNIP4, CD72, SLC45A2, NFKBIE, EBLN2, ART5, PLA1A, BACE2, ZNF148, UBQLNL, SMARCAL1, LSM14B, PDE4D, MPND, KCNN2, TM2D1, PIAS3, MGRN1, URI1,
ATG101, SQLE, ZNF404, FAM222B, SLC9C1, CHPT1, GPR143, INHBE, GADL1, NME9, MIGA1, PEG10, ARAP3, ZNF597, PLXNC1, SLITRK4, RLBP1, PLA2G4E, BDP1, EGFL7, PLEKHG3, TTC33, ATP13A2, MAGEL2, CFTR,
MTMR7, PPIL2, GAPDHS, MRPS18C, TMEM161B, GPR160, BOLL, ATXN7L1, ACOX2, B3GALNT2, PNPLA4, TESK2, MCF2L, TBC1D20, BCL11B, ZFYVE27, KATNAL1, ANKH, TOPBP1, VANGL2, TBC1D16, MAD2L1BP, C2CD2, RYR3, IFT43,
C2orf69
